Leukoencephalomyelopathy
Homo sapiens, Rat Genome Database disease ontology annotations

A recessively inherited neurodegenerative disorder that affects the white matter of the central nervous system (CNS). (www.vetmed.umn.edu)

Identifier: DOID:9007548
Synonyms: LEMP
Parent terms: is a autosomal recessive disease; is a Nervous System Heredodegenerative Disorders
Evidence codes: ISO sequence orthology

Genes annotated directly (1):
- NAPEPLD (N-acyl phosphatidylethanolamine phospholipase D): ISO from OMIA PMID:1429164
